aldehyde dehydrogenase (NAD+) activity
Gallus gallus, Gene Ontology annotations

Catalysis of the reaction: an aldehyde + H2O + NAD+ = a carboxylate + 2 H+ + NADH.

Identifier: GO:0004029
Parent terms: is a aldehyde dehydrogenase [NAD(P)+] activity
Child terms with annotated genes: retinal dehydrogenase (NAD+) activity (5); L-glutamate gamma-semialdehyde dehydrogenase (NAD+) activity (1); succinate-semialdehyde dehydrogenase (NAD+) activity (1); betaine-aldehyde dehydrogenase (NAD+) activity (1); formaldehyde dehydrogenase (NAD+) activity (1); benzaldehyde dehydrogenase (NAD+) activity (1); aminobutyraldehyde dehydrogenase (NAD+) activity (2); aminomuconate-semialdehyde dehydrogenase (NAD+) activity (1); 4-trimethylammoniobutyraldehyde dehydrogenase (NAD+) activity (1); fatty aldehyde dehydrogenase (NAD+) activity (2); 3-deoxyglucosone dehydrogenase (NAD+) activity (1); farnesal dehydrogenase (NAD+) activity (1); acetaldehyde dehydrogenase (NAD+) activity (2)
Aspect: molecular function
Evidence codes: IBA biological aspect of ancestor; IEA electronic annotation; ISS sequence or structural similarity

Genes annotated directly (8):
- ALDH1A1 (aldehyde dehydrogenase 1 family member A1): enables, IEA; ISS
- ALDH1A2 (aldehyde dehydrogenase 1 family member A2): enables, IBA; IEA
- ALDH1A3 (aldehyde dehydrogenase 1 family member A3): enables, IBA; IEA
- ALDH2 (aldehyde dehydrogenase 2 family member): enables, IEA; IBA
- ALDH3A2 (aldehyde dehydrogenase 3 family member A2): enables, IEA; IBA
- ALDH4A1 (aldehyde dehydrogenase 4 family member A1): enables, IEA
- ALDH7A1 (aldehyde dehydrogenase 7 family member A1): enables, IEA
- ALDH9A1 (aldehyde dehydrogenase 9 family member A1): enables, IEA

Genes annotated directly: enables, IBA (4):
A0A8V0ZCC3, ALDH1L2, ALDH3B1, ALDH3B2

Further genes annotated to more specific terms (2):
ALDH8A1, ALDH5A1
